Organism: Homo sapiens
Source: miEAA, GO Annotations indirect mature

microRNAs (81):
hsa-miR-3913-5p, hsa-miR-19a-3p, hsa-miR-3689b-3p, hsa-miR-1273h-3p, hsa-miR-6513-5p, hsa-miR-744-5p, hsa-miR-4672, hsa-miR-548g-5p, hsa-miR-6847-3p, hsa-miR-24-3p, hsa-miR-6780a-5p, hsa-miR-3122, hsa-miR-26b-5p, hsa-miR-450a-1-3p, hsa-miR-30c-2-3p, hsa-miR-1228-5p, hsa-miR-548aw, hsa-miR-383-3p, hsa-miR-873-3p, hsa-miR-421, hsa-miR-8066, hsa-miR-214-5p, hsa-miR-30c-1-3p, hsa-miR-4789-5p, hsa-miR-6514-3p,
hsa-miR-4660, hsa-miR-6785-5p, hsa-miR-8485, hsa-miR-4709-5p, hsa-miR-30e-5p, hsa-miR-93-5p, hsa-miR-3941, hsa-miR-2113, hsa-miR-7977, hsa-miR-6811-3p, hsa-miR-4728-5p, hsa-miR-654-5p, hsa-miR-30b-3p, hsa-miR-6799-5p, hsa-miR-3689c, hsa-miR-1273h-5p, hsa-miR-3678-3p, hsa-miR-518a-5p, hsa-miR-6779-5p, hsa-miR-6788-5p, hsa-miR-4726-3p, hsa-miR-548x-5p, hsa-miR-30b-5p, hsa-miR-149-3p, hsa-miR-15b-5p,
hsa-miR-4496, hsa-miR-4327, hsa-miR-4706, hsa-miR-4258, hsa-miR-603, hsa-miR-570-3p, hsa-miR-548e-5p, hsa-miR-646, hsa-miR-100-3p, hsa-miR-548f-5p, hsa-miR-7106-5p, hsa-miR-541-3p, hsa-miR-887-5p, hsa-miR-362-3p, hsa-miR-6768-5p, hsa-miR-4284, hsa-miR-30c-5p, hsa-miR-3689a-3p, hsa-miR-2116-3p, hsa-miR-30a-5p, hsa-miR-6883-5p, hsa-miR-30d-5p, hsa-miR-18a-3p, hsa-miR-5008-5p, hsa-miR-329-3p,
hsa-miR-548aj-5p, hsa-miR-527, hsa-miR-510-3p, hsa-miR-19b-3p, hsa-miR-1468-3p, hsa-miR-4749-5p

microRNA set: regulation of ubiquinone biosynthetic process (GO:0010795)
